Organism: Danio rerio
Source: Alliance of Genome Resources disease annotations
Evidence codes: IEA electronic annotation

Associated genes (7):
- mhc2d8.45b1 (major histocompatibility complex class II d8.45b1): implicated via orthology, IEA based on HLA-DQB1 (Hsa), HLA-DRB1 (Hsa)
- mhc2dab (major histocompatibility complex class II DAB gene): implicated via orthology, IEA based on HLA-DQB1 (Hsa), HLA-DRB1 (Hsa)
- mhc2dbb (major histocompatibility complex class II DBB gene): implicated via orthology, IEA based on HLA-DQB1 (Hsa), HLA-DRB1 (Hsa)
- mhc2dcb (major histocompatibility complex class II DCB gene): implicated via orthology, IEA based on HLA-DQB1 (Hsa), HLA-DRB1 (Hsa)
- mhc2dgb (major histocompatibility complex class II DGB gene): implicated via orthology, IEA based on HLA-DQB1 (Hsa), HLA-DRB1 (Hsa)
- tnfa (tumor necrosis factor a (TNF superfamily, member 2)): marker via orthology, IEA based on TNF (Hsa)
- tnfb (tumor necrosis factor b (TNF superfamily, member 2)): marker via orthology, IEA based on TNF (Hsa)

Disease: amebiasis
A parasitic protozoa infectious disease that involves infection caused by the amoeba Entamoeba histolytica. Amebic invasion of the intestinal lining causes dysentery, colitis or diarrhea. The infection can also spread through the blood to the liver and, rarely, to the lungs, brain or other organs.
Identifier: DOID:9181
Synonyms: amebiases; amebic abscess; Ameboma; amebomas; amoebiases; amoebiasis
Parent terms: is a parasitic protozoa infectious disease
